Organism: Homo sapiens
Source: CellMarker 2.0
Tissue: Undefined
Condition: normal

Marker genes (1):
- RORC (RAR related orphan receptor C): experiment (PMID 33930287)

Cell type: T helper 17(Th17) cell, Undefined
Cell Ontology: CL:0000899
Papers: Dynamic landscape of immune cell-specific gene regulation in immune-mediated diseases. Cell 2021 (PMID 33930287)
